# positive regulation of positive chemotaxis

Organism: Mus musculus
Source: Gene Ontology annotations
Aspect: biological process
Evidence codes: IEA electronic annotation; ISO sequence orthology; ISS sequence or structural similarity

Any process that activates or increases the frequency, rate or extent of the directed movement of a motile cell or organism towards a higher concentration in a concentration gradient of a specific chemical.

Genes annotated directly (4):
- F3 (coagulation factor III, tissue factor): involved in, ISO
- Ccr4 (C-C motif chemokine receptor 4): involved in, ISO
- Akt2 (Akt serine/threonine kinase 2): involved in, ISO
- Vegfa (vascular endothelial growth factor A): involved in, ISS; IEA; ISO

Genes annotated directly: involved in, IEA; ISO (5):
F2rl1 Cdh13 F7 Kdr Ntrk3

Genes annotated directly: involved in, ISO; IEA (4):
Casr, Itga2, S1pr1, Smad3

Further genes annotated to more specific terms (15):
Pgf, Ntf3, Cxcl12, Prkca, Ager, Vegfd, Fgf10, Scg2, Artn, Il16, Ccl21a, Creb3, Vegfc, Vegfb, Hmgb1

Identifier: GO:0050927
Synonyms: up regulation of positive chemotaxis; up-regulation of positive chemotaxis; upregulation of positive chemotaxis
Parent terms: is a positive regulation of chemotaxis; is a regulation of positive chemotaxis
Regulates: positively regulates positive chemotaxis
Child terms with annotated genes: induction of positive chemotaxis (16)
